immunodeficiency 130 with HPV-related verrucosis
Homo sapiens, Rat Genome Database disease ontology annotations

A primary immunodeficiency disease that is characterized mainly by the onset of warts and verrucous or plaque-like skin lesions associated with HPV infection, usually in the first 3 decades of life and that has material basis in homozygous mutation in the IL7 gene on chromosome 8q21.

Identifier: DOID:0061171
Synonyms: epidermodysplasia verruciformis 5; epidermodysplasia verruciformis, susceptibility to, 5; EV5; IMD130; immunodeficiency 130
Parent terms: is a autosomal recessive disease; is a combined immunodeficiency; is a T cell deficiency; is a epidermodysplasia verruciformis
Evidence codes: IAGP association of genotype and phenotype

Genes annotated directly (1):
- IL7 (interleukin 7): IAGP from ClinVar; IAGP from OMIM; IAGP from ClinVar PMID:25741868; 1 more
